Organism: Mus musculus
Source: Gene Ontology annotations
Aspect: biological process
Evidence codes: IEA electronic annotation; ISO sequence orthology

Genes annotated directly (1):
- Nr1h4 (nuclear receptor subfamily 1, group H, member 4): involved in, IEA; ISO

GO term: positive regulation of phosphatidic acid biosynthetic process
Any process that activates or increases the frequency, rate or extent of phosphatidic acid biosynthetic process.
Identifier: GO:1905695
Synonyms: positive regulation of phosphatidic acid anabolism; positive regulation of phosphatidic acid biosynthesis; positive regulation of phosphatidic acid formation; positive regulation of phosphatidic acid synthesis; up regulation of phosphatidic acid anabolism; up regulation of phosphatidic acid biosynthesis
Parent terms: is a positive regulation of phospholipid biosynthetic process; is a regulation of phosphatidic acid biosynthetic process
Regulates: positively regulates phosphatidic acid biosynthetic process
